Organism: Homo sapiens
Source: Gene Ontology annotations
Aspect: biological process
Evidence codes: IDA direct assay; IEA electronic annotation; ISS sequence or structural similarity

Genes annotated directly (3):
- RNF216 (ring finger protein 216): involved in, IDA PMID:19893624
- TIRAP (TIR domain containing adaptor protein): involved in, ISS
- TRAF3 (TNF receptor associated factor 3): involved in, ISS; IEA

Further genes annotated to more specific terms (55):
SIRPA, DHX35, PTPRS, MIR26B, NLRC3, IRF5, DDX3X, PPM1B, POLR3A, PYCARD, DHX9, RIGI, IRF3, POLR3F, TLR7, RIOK3, TLR2, POLR3G, ARRDC4, POLR3D, TLR8, IRF1, ISG15, OAS3, RIPK2,
OAS1, REL, HSP90AA1, PTPN11, MAVS, ZC3HAV1, RELB, RNF135, TRAF3IP3, IRF7, IFIH1, HMGB2, CACTIN, YY1, TLR3, TRIM56, POLR3B, LILRB1, OAS2, TLR4, TOMM70, TRAIP, TRADD, POLR3C, TLR9,
TBK1, HMGB1, TRIM65, STING1, MORC3

GO term: regulation of interferon-beta production
Any process that modulates the frequency, rate, or extent of interferon-beta production.
Identifier: GO:0032648
Synonyms: regulation of IFN-beta production
Parent terms: is a regulation of type I interferon production
Regulates: regulates interferon-beta production
Child terms with annotated genes: negative regulation of interferon-beta production (13); positive regulation of interferon-beta production (42)
